Calcium signal-modulating cyclophilin ligand (CAML)
Therapeutic Target Database, clinical trial target

Gene: CAMLG; CAML
Synonyms: cyclophilin
Function: Likely involved in the mobilization of calcium as a result of the TCR/CD3 complex interaction. Binds to cyclophilin B.

Drugs by highest clinical status
Phase 3: Alisporivir (inhibitor)
Phase 2: SCY-635 (modulator)
Preclinical: SCY-641 (inhibitor)
Terminated: D-43787 (binder)
